Organism: Bos taurus
Source: Gene Ontology annotations
Aspect: molecular function
Evidence codes: IBA biological aspect of ancestor; IEA electronic annotation; ISS sequence or structural similarity

Genes annotated directly (5):
- ABCB1 (ATP-dependent translocase ABCB1): enables, IBA
- ABCC1 (ATP binding cassette subfamily C member 1): enables, ISS
- SLC22A6 (solute carrier family 22 member 6): enables, IEA; ISS
- SLC37A3 (solute carrier family 37 member 3): enables, ISS; IBA; IEA
- SLC43A3 (solute carrier family 43 member 3): enables, IEA; ISS

Genes annotated directly: enables, IEA (11):
ABCC2 ABCC3 ABCC5 RALBP1 SLC17A3 SLC22A1 SLC22A2 SLC22A8 SLC31A1 SLC47A1 SLC47A2

Further genes annotated to more specific terms (24):
- A0AAA9TZ11
- ABCA3 (ATP binding cassette subfamily A member 3)
- ABCB11 (ATP binding cassette subfamily B member 11)
- ABCB5 (ATP binding cassette subfamily B member 5)
- ABCC10 (ATP binding cassette subfamily C member 10)
- ABCC11 (ATP binding cassette subfamily C member 11)
- ABCC13 (ATP binding cassette subfamily C member 13)
- ABCC4
- ABCG2 (ATP binding cassette subfamily G member 2)
- LOC100299180 (ATP-binding cassette sub-family C member 4)
- LOC100337076 (ATP-binding cassette sub-family C member 4)
- LOC100337390 (ATP-binding cassette sub-family C member 4-like)
- LOC100847574 (ATP-binding cassette sub-family C member 4)
- LOC100848700 (ATP-binding cassette sub-family C member 4)
- LOC101906567 (ATP-binding cassette sub-family C member 4-like)
- LOC107131247 (ATP-binding cassette sub-family C member 4)
- LOC509854 (ATP-binding cassette sub-family C member 4-like)
- LOC515333 (ATP-binding cassette sub-family C member 4)
- LOC520016 (ATP-binding cassette sub-family C member 4)
- LOC521568 (ATP-binding cassette sub-family C member 4)
- LOC523126 (ATP-binding cassette sub-family C member 4)
- LOC528412 (ATP-binding cassette sub-family C member 4)
- SLC19A1 (solute carrier family 19 member 1)
- SLC46A1 (solute carrier family 46 member 1)

GO term: xenobiotic transmembrane transporter activity
Enables the directed movement of a xenobiotic from one side of a membrane to the other. A xenobiotic is a compound foreign to the organism exposed to it. It may be synthesized by another organism (like ampicilin) or it can be a synthetic chemical.
Identifier: GO:0042910
Parent terms: is a transmembrane transporter activity
Child terms with annotated genes: ABC-type xenobiotic transporter activity (27); methotrexate transmembrane transporter activity (2)
